# decreased protein localization to mitotic spindle

Organism: Schizosaccharomyces pombe
Source: PomBase single-locus phenotype annotations

A cell phenotype observed in the vegetative growth phase of the life cycle in which the localization of a protein to the mitotic spindle is decreased.

Genes whose perturbation gives this phenotype (9):
- bub1 (protein kinase Bub1): bub1-KD (amino_acid_mutation, Not assayed or wild type, microscopy) PMID:19965387
- dis1 (TOG/XMAP215 microtubule plus end tracking polymerase Dis1): dis1-Bam/C (partial_amino_acid_deletion, Not assayed or wild type, microscopy) PMID:9078390
- dri1 (RNA-binding protein involved in heterochromatin assembly Dri1): dri1delta (deletion, microscopy) PMID:33946513
- klp5 (kinesin-8 family plus-end directed microtubule motor Klp5): klp5delta (deletion, microscopy) PMID:27146110
- klp6 (kinesin-8 family plus-end directed microtubule motor Klp6): klp6delta (deletion, microscopy) PMID:27146110
- mdb1 (BRCT domain protein Mdb1): mdb1-K434M (amino_acid_mutation, Not assayed or wild type, microscopy) PMID:24806815; mdb1-S392A (amino_acid_mutation, Not assayed or wild type, microscopy) PMID:24806815
- mzt1 (putative mitotic spindle organizing protein Mzt1): mzt1-T27W (amino_acid_mutation, Not assayed or wild type, microscopy) PMID:23885124
- sgo2 (shugoshin Sgo2): sgo2delta (deletion, microscopy) PMID:19965387; sgo2-P585A (amino_acid_mutation, Not assayed or wild type, microscopy) PMID:19965387; sgo2-K590A (amino_acid_mutation, Not assayed or wild type, microscopy) PMID:19965387
- slp1 (ubiquitin ligase Slp1): slp1+ (wild_type, Overexpression, microscopy) PMID:15791259

Identifier: FYPO:0002825
Synonyms: decreased protein localisation to mitotic spindle; decreased protein localization to spindle during mitosis; decreased protein localization to spindle during vegetative growth; reduced protein localization to mitotic spindle
Parent terms: is a abnormal protein localization to mitotic spindle
Child terms with annotated genes: decreased protein localization to mitotic spindle during anaphase (1)
